Organism: Macaca mulatta
Source: Gene Ontology annotations
Aspect: biological process
Evidence codes: IBA biological aspect of ancestor; IEA electronic annotation

Genes annotated directly (1):
- RGS14 (regulator of G protein signaling 14): involved in, IBA; IEA

Genes annotated directly: involved in, IEA (9):
- SHANK1 (SH3 and multiple ankyrin repeat domains 1)
- RELN (reelin)
- CAMK4 (calcium/calmodulin dependent protein kinase IV)
- CALB1 (calbindin 1)
- LDLR (low density lipoprotein receptor)
- NPAS4 (neuronal PAS domain protein 4)
- APOE (apolipoprotein E)
- CAMK2N1 (calcium/calmodulin dependent protein kinase II inhibitor 1)
- NFATC4 (nuclear factor of activated T cells 4)

Genes annotated directly: involved in, IBA (4):
- LRRN4 (leucine rich repeat neuronal 4)
- EGR1 (early growth response 1)
- CPEB3 (cytoplasmic polyadenylation element binding protein 3)
- A0A5F8A6M6

GO term: long-term memory
The memory process that deals with the storage, retrieval and modification of information a long time (typically weeks, months or years) after receiving that information. This type of memory is typically dependent on gene transcription regulated by second messenger activation.
Identifier: GO:0007616
Parent terms: is a memory
